Organism: Sus scrofa
Source: Gene Ontology annotations
Aspect: biological process
Evidence codes: IEA electronic annotation

Genes annotated directly (2):
- PTPN1 (protein tyrosine phosphatase non-receptor type 1): involved in, IEA
- CTSD (cathepsin D): involved in, IEA

GO term: insulin receptor recycling
The process that results in the return of an insulin receptor to an active state at the plasma membrane. An active state is when the receptor is ready to receive an insulin signal. Internalized insulin receptors can be recycled to the plasma membrane or sorted to lysosomes for protein degradation.
Identifier: GO:0038020
Parent terms: is a receptor recycling; part of positive regulation of insulin receptor signaling pathway
